Organism: Homo sapiens
Source: ChEA3 tissue library, fibroblast
Content: genes co-expressed with the factor in samples of this tissue

Co-expressed genes (300):
ZFP14 NIBAN3 MCF2L2 C2orf81 HAMP TCF23 RP11-307A17.2 DNAAF1 RPS6KA5 SFXN2 FRRS1L CA5A RP11-124D2.7 MYLK3 PRRG4 SERPINA10 ZC3H12D C1orf167 PTCHD1 GGT6 ADGRD2 PPP5D1P CIITA SPN PCDHA9
LILRA2 TMEM266 ZNF829 SCIMP PDE6A ZNF674 MTFMT BDH1 CTC-281F24.3 ABHD1 CDH17 TMEM145 FAAP24 FAM221A IKZF3 SIGLEC11 FAM227A POLN C4BPB SLFN12L NLRP12 ZNF785 KLHL6 CCL28 N4BP2L2
AC110926.4 PSPN NUGGC RP11-809N15.3 TRAPPC2 CFAP97D1 ZNF891 CFAP107 TRIM73 C5AR2 RP5-1000K24.2 HERC2P5 CLNK ANKLE1 NOS1 MRPS17P1 CSTL1 HERC2P8 KCNE3 OTUD6A GFI1B ZNF506 PLIN5 ARHGAP15 TAF1L
PCDHGA8 CLEC7A CYP1A2 DCDC1 CRYZL1 AARD NR1I3 HINFP TOR1AIP2 ZNF843 ZNF37A PRR19 ATP1A4 CDC20B CCDC24 RP11-566K19.12 NMNAT1 TTC16 IYD TSLIG3C GEMIN6 NIM1K KCNG4 KIR3DX1 LA16C-431H6.6
MEFV ATP6V0D2 MKRN9P MACROD2 TRIM58 ZNF587 ZNF713 PLEKHD1 SYT5 ACOXL ZNF793 SPATA6L PCDHA4 POTEC SLC26A8 LRRC49 ZNF557 KLRD1 IGSF6 LDLRAD1 AL354828.1 MZB1 SNRNP35 ASB18 RP11-339B9.1
LRRC74B ZNF789 EYS TRIM13 GMFG CFAP221 CCDC30 PKD1L2 CACNG8 DFFA PINLYP GREB1 ABCA13 ZNF665 ZNF200 ZBTB43 STRN3 ZNF383 TMEM78 CCL22 RP11-583F2.1 ST18 MSANTD1 CSNK1A1 MIER1
STMND1 ACOT11 ADGRF1 CD84 CAPS CEACAM1 RP1L1 CFAP69 ZNF385C MDM4 LAIR1 MAST1 AP002962.1 ZNF8 ZNF556 ZNF788P OPRD1 ATP10B CCDC122 WNT9B CTD-2521M24.4 ANKRD45 HSH2D PCDHGA6 PDE6B
HSPE1P10 RP11-624J6.2 MTO1 AC156455.2 CYP2B7P GLIPR1L2 RP11-231P20.6 MANSC1 PRKN RP11-646I6.3 RP11-392P7.1 REXO1L1P GOLGA8R TNFRSF9 SCN11A SPINK9 TVP23C RASSF6 LYL1 AC016712.1 CEACAM22P ARL5C RNF125 DNAL1 TMEM192
KCNK3 RP11-586D19.1 CCDC144BP FFAR4 RAP2B PLA2G4C ZNF329 ZNF562 INPP5B TMC7 TMEM213 ETFBKMT SLC24A4 LYRM7 DLEU1 ZNF169 AGO3 YWHAQP5 CTCFL ZIM3 CR1 NOS2P3 DPY19L1P1 ESR2 TTYH1
ZNF620 SLC47A1 TMPRSS11BNL EFCAB3 LILRA6 SPIB SFTPB TDRD12 RP11-551L14.4 ONECUT3 SGSM1 MDS2 RP11-270M14.1 RP11-644F5.10 NWD1 LCLAT1 ZNF835 NYAP2 COL28A1 GPR82 CCNB3P1 SIDT1 SLC51A CATSPERG DRC8
NCMAP C9orf85 TCAF2 NLRP8 ODAPH ASRGL1 RP11-153M7.3 CCDC125 DFFB PTGES3L ZDHHC8BP KCNB1 PIGR PTPN7 FCAR FAM47E RP11-749H20.3 ANKRD36BP2 XPNPEP3 SH2D6 DCX TRPV3 SLC14A2 BORCS8 ZNF382
PLA2G4D CEACAM8 SLC29A4 RP11-58E21.1 LSM12 AGXT KIN RGS13 AP4M1 ZNF670-ZNF695 SH2D3A ZNF814 GNRHR2 AKR1B15 ZNF345 RPSAP36 LCN15 LDHAL6CP MPV17L TBL1XR1 MTRFR PMCHL1 CRLF3 TERB1 PRXL2C

Transcription factor: ZNF234 (zinc finger protein 234)
